Organism: Schizosaccharomyces pombe
Source: PomBase single-locus phenotype annotations

Genes whose perturbation gives this phenotype (6):
- sum1 (translation initiation factor eIF3i): sum1+ (wild_type, Knockdown, microscopy) PMID:9560390
- pol1 (DNA-directed DNA polymerase alpha catalytic subunit POL1): pol1delta (deletion, microscopy) PMID:9693370; pol1-D984N (amino_acid_mutation, Not assayed or wild type, microscopy) PMID:9693370
- cdt1 (DNA replication licensing factor Cdt1): cdt1delta (deletion, microscopy) PMID:8313888
- mcs6 (transcription factor TFIIH associated cyclin-dependent protein kinase Mcs6): mcs6::ura4+ (disruption, Null, microscopy) PMID:8557036
- aur1 (inositol phosphorylceramide synthase Aur1): aur1-18 (amino_acid_mutation, Not assayed or wild type, microscopy) PMID:9472078; aur1-22 (unknown, Not assayed or wild type, microscopy) PMID:9472078
- cdc42 (Rho family GTPase Cdc42): cdc42-1625 (unknown, Not assayed or wild type, microscopy) PMID:18256290

Further genes annotated to more specific terms (2):
- btn1 (battenin CLN3 family protein)
- ssn6 (transcriptional corepressor Ssn6)

Phenotype: inviable pear-shaped vegetative cell
A cell morphology phenotype in which a cell is inviable and shaped in the form of a pear in the vegetative growth phase of the life cycle. One end is rounded, while the other resembles an end of a normal rod-shaped cell. The normally shaped end has the same diameter as a wild-type cell.
Identifier: FYPO:0002904
Synonyms: inviable ice cream cone-shaped cell during vegetative growth; inviable pear-shaped cell during vegetative growth; lethal; pear-shaped vegetative cell
Parent terms: is a pear-shaped vegetative cell; is a inviable vegetative cell with abnormal cell shape
Child terms with annotated genes: inviable swollen pear-shaped vegetative cell (2)
